Organism: Homo sapiens
Source: Gene Ontology annotations
Aspect: biological process
Evidence codes: IBA biological aspect of ancestor; IDA direct assay

Genes annotated directly (2):
- SLC29A2 (solute carrier family 29 member 2): involved in, IDA PMID:21795683; IBA
- SLC29A1 (solute carrier family 29 member 1 (Augustine blood group)): involved in, IDA PMID:21795683

GO term: thymine transport
The directed movement of thymine, 5-methyluracil, into, out of or within a cell, or between cells, by means of some agent such as a transporter or pore.
Identifier: GO:0035364
Synonyms: 5-methyluracil transport; thymine transmembrane transport
Parent terms: is a pyrimidine nucleobase transport
